# negative regulation of CD40 signaling pathway

Organism: Bos taurus
Source: Gene Ontology annotations
Aspect: biological process
Evidence codes: IEA electronic annotation

Any process that stops, prevents or reduces the frequency, rate or extent of signaling via the CD40 signaling pathway.

Genes annotated directly (1):
- TNFAIP3 (TNF alpha induced protein 3): involved in, IEA

Identifier: GO:2000349
Synonyms: negative regulation of CD40 signalling pathway
Parent terms: is a negative regulation of signal transduction; is a regulation of CD40 signaling pathway
Regulates: negatively regulates CD40 signaling pathway
